Phenotype: Abnormal nonverbal communicative behavior
Species: Homo sapiens
Database: Human Phenotype Ontology gene annotations
Description: Abnormalities in eye contact, communicative facial expressions, gesture use, or the use of others' bodies to communicate convey shared meanings within a culture that replace or supplement verbal communication.
Identifier: HP:0000758
Synonyms: Impaired use of nonverbal behaviors; Impaired use of nonverbal behaviours
Parent terms: is a Abnormal communication
Child terms with annotated genes: Abnormal eye contact (134); Use of another person's body to communicate (1); Abnormal gesture use (2)

Genes with this phenotype in their diseases (6):
- MFF (mitochondrial fission factor): MFF-related encephalopathy due to mitochondrial and peroxisomal fission defect (ORPHA:485421, frequent)
- BORCS8 (BLOC-1 related complex subunit 8): neurodegeneration, infantile-onset, with optic atrophy and brain abnormalities (OMIM:620987, 5/5)
- SNRPN (small nuclear ribonucleoprotein polypeptide N): autism (OMIM:209850)
- NLGN3 (neuroligin 3): autism, susceptibility to, X-linked 1 (OMIM:300425); autism (OMIM:209850)
- MECP2 (methyl-CpG binding protein 2): autistic disorder (OMIM:300496)
- NLGN4X (neuroligin 4 X-linked): autism, susceptibility to, X-linked 2 (OMIM:300495); autism (OMIM:209850)

Further genes annotated to more specific terms (136):
ADAM22, ADCY5, ADNP, ADSL, AFG2A, AGTPBP1, ALG13, ALG2, AP3B2, ARFGEF2, ARX, ATP1A2, ATXN7L3, BAIAP2, CACNA2D2, CAMK2B, CDKL5, CHD8, CLP1, CNTNAP1, CNTNAP2, COX10, CUX2, DEAF1, DHDDS,
DLK1, DOCK7, DOLK, FH, FLCN, FMR1, FOXG1, FOXRED1, FRMPD4, GABBR2, GABRA2, GALNT2, GFM1, GFM2, GLS, GNB5, GPHN, GRIA3, GRIN1, GRIN2B, GUF1, IKZF2, INPP4A, IREB2, ITPR1,
JKAMP, KCNT1, KMT5B, LGI1, MBD5, MDH2, MED16, MEF2C, MEG3, MICOS13, MMADHC, MT-ND1, MT-ND2, MT-ND3, MYT1L, NALCN, NAV3, NDE1, NDUFA1, NDUFA11, NDUFA13, NDUFA6, NDUFA9, NDUFAF1, NDUFAF2,
NDUFAF3, NDUFAF4, NDUFAF5, NDUFAF8, NDUFB10, NDUFB11, NDUFB3, NDUFB9, NDUFC2, NDUFS1, NDUFS2, NDUFS3, NDUFS4, NDUFS6, NDUFS7, NDUFS8, NDUFV1, NDUFV2, NEUROD2, NEXMIF, NTNG1, NTRK2, NUBPL, OPHN1, PIGA,
PIGP, POLA1, PPFIA3, PPP2R5C, PTPMT1, PUF60, RAB11B, RAI1, RARS1, RNU2-2, RNU5B-1, RTL1, SEL1L, SHANK3, SLC13A5, SLC25A1, SLC25A12, SMC1A, SPEN, SPTBN1, ST3GAL3, SYT1, TARS2, TBC1D23, TIMMDC1,
TMEM126B, TMEM163, TRIM8, TWNK, UBA5, UGGT1, UGP2, UNC13A, WDR83OS, WSB2, WWOX
